Disease: mitochondrial DNA depletion syndrome 12a
Species: Xenopus laevis
Database: Alliance of Genome Resources disease annotations
Description: A mitochondrial DNA depletion syndrome that is characterized by severe hypotonia due to mitochondrial dysfunction apparent at birth and has material basis in autosomal dominant inheritance of heterozygous mutation in the solute carrier family 25 member 4 gene on chromosome 4q35.
Identifier: DOID:0080130
Synonyms: autosomal dominant mitochondrial DNA depletion syndrome-12A; mitochondrial DNA depletion syndrome 12 (cardiomyopathic type); mitochondrial DNA depletion syndrome 12A (cardiomyopathic type) AD; mitochondrial DNA depletion syndrome 12A (cardiomyopathic type), autosomal dominant; MTDPS12A
Parent terms: is a cardiomyopathy; is a autosomal dominant disease; is a mitochondrial DNA depletion syndrome; is a mitochondrial myopathy
Evidence codes: IEA electronic annotation

Associated genes (2):
- slc25a4.L (solute carrier family 25 member 4 L homeolog): implicated via orthology, IEA based on SLC25A4 (Hsa)
- slc25a4.S (solute carrier family 25 member 4 S homeolog): implicated via orthology, IEA based on SLC25A4 (Hsa)
